# regulation of epithelial cell differentiation (GO:0030856)

Organism: Homo sapiens
Source: miEAA, GO Annotations indirect mature

microRNAs (28):
hsa-miR-1-3p, hsa-miR-10b-5p, hsa-miR-1286, hsa-miR-132-3p, hsa-miR-190a-3p, hsa-miR-219a-2-3p, hsa-miR-24-3p, hsa-miR-25-3p, hsa-miR-27a-3p, hsa-miR-29b-3p, hsa-miR-32-5p, hsa-miR-335-5p, hsa-miR-340-5p, hsa-miR-34a-5p, hsa-miR-363-3p, hsa-miR-367-3p, hsa-miR-373-3p, hsa-miR-410-3p, hsa-miR-4528, hsa-miR-4722-5p, hsa-miR-484, hsa-miR-497-3p, hsa-miR-5589-3p, hsa-miR-615-3p, hsa-miR-873-5p,
hsa-miR-92a-3p, hsa-miR-92b-3p, hsa-miR-944
